glucuronylgalactosylproteoglycan 4-beta-N-acetylgalactosaminyltransferase activity
Canis lupus familiaris, Gene Ontology annotations

Catalysis of the reaction: D-glucuronyl-1,3-beta-D-galactosylproteoglycan + UDP-N-acetylgalactosamine = N-acetyl-D-galactosaminyl-1,4-beta-D-glucuronyl-1,3-beta-D-galactosylproteoglycan + UDP.

Identifier: GO:0047237
Synonyms: glucuronylgalactosylproteoglycan beta-1,4-N-acetylgalactosaminyltransferase activity; N-acetylgalactosaminyltransferase I activity
Parent terms: is a acetylgalactosaminyltransferase activity
Aspect: molecular function
Evidence codes: IEA electronic annotation

Genes annotated directly (3):
- CSGALNACT1 (chondroitin sulfate N-acetylgalactosaminyltransferase 1): enables, IEA
- CSGALNACT2 (chondroitin sulfate N-acetylgalactosaminyltransferase 2): enables, IEA
- EXTL2 (exostosin like glycosyltransferase 2): enables, IEA
